Disease: dilated cardiomyopathy 1DD
Species: Homo sapiens
Database: Alliance of Genome Resources disease annotations
Description: A dilated cardiomyopathy that has material basis in mutation in the RBM20 gene on chromosome 10q25.
Identifier: DOID:0110447
Synonyms: CMD1DD; RBM20-related condition; RBM20-related disorders
Parent terms: is a autosomal dominant disease; is a dilated cardiomyopathy
Evidence codes: IAGP association of genotype and phenotype; IEA electronic annotation

Associated genes (1):
- RBM20 (RNA binding motif protein 20): implicated, IAGP | implicated via orthology, IEA based on Rbm20 (Mmu)
